Organism: Homo sapiens
Source: INOH, ConsensusPathDB

Genes (65):
PSMB7 CASP6 PSMA3 PSMD8 PSMB8 FURIN PSMA4 PSMB4 PSMD2 APH1A CASP1 PSENEN KLK3 PSEN1 ADAM17 PSMB10 PSMC5 CASP5 PSMD3 PSMD10 PSMC2 PSMC4 PSMD9 CASP9 CASP3
PSMB2 APH1B PSMD7 PSMD12 CASP10 PSMC3 PSMD6 CASP4 PSMA5 CASP2 PSMD1 ADAM10 PSMD11 RHBDL1 PSMA1 PSMB6 CASP14 TLL1 PSMA7 PSMB1 BMP1 CASP7 PSMD13 PSMA6 NCSTN
PSMA2 TLL2 PSEN2 F2 PSMB3 PSMB9 CNDP1 PSMB5 CASP8 PSMC1 ESPL1 PSMD4 GZMB PSMD5 RHBDL2

Pathway: DroToll-like
